Acidianus hospitalis W1: curated Gene Ontology annotations
Source: UniProt-GOA
Evidence codes: EXP inferred from experiment

cytoplasm (cellular component, GO:0005737)
- Ahos_2260 (DNA-binding protein 7b): located in, EXP PMID:27853299
- Ahos_0998 (DNA-binding protein 7a): located in, EXP PMID:27853299
- Ahos_0959 (DNA-binding protein 7c): located in, EXP PMID:27853299
